Disease: Brain Infarction
Species: Homo sapiens
Database: Comparative Toxicogenomics Database
Identifier: MESH:D020520

Marker or mechanism genes (2):
- CYBB (cytochrome b-245 beta chain): PMID 19417757
- SIRT1 (sirtuin 1): PMID 22878646

Therapeutic target genes (3):
- FGF2 (fibroblast growth factor 2): PMID 17524524
- GPR17 (G protein-coupled receptor 17): PMID 18974869
- PLAT (plasminogen activator, tissue type): PMID 16190367
